GO term: mitochondrial alpha-ketoglutarate transmembrane transport
Species: Homo sapiens
Database: Gene Ontology annotations
Description: The process in which alpha-ketoglutarate is transported across a mitochondrial membrane, into or out of the mitochondrion.
Identifier: GO:1990550
Synonyms: mitochondrial 2-oxoglutarate transmembrane transport
Parent terms: is a alpha-ketoglutarate transport; is a carboxylic acid transmembrane transport
Aspect: biological process
Evidence codes: IC inferred by curator; IMP mutant phenotype

Genes annotated directly (1):
- SLC25A21 (solute carrier family 25 member 21): involved in, IC PMID:11083877; IMP PMID:29517768
